Organism: Homo sapiens
Source: Gene Ontology annotations
Aspect: biological process
Further genes annotated only to more specific terms: 365
Evidence codes: IBA biological aspect of ancestor; IDA direct assay; IEA electronic annotation; IMP mutant phenotype; ISS sequence or structural similarity; TAS traceable author statement

Genes annotated directly (13):
- CRK (CRK proto-oncogene, adaptor protein): involved in, IDA PMID:17515907; IMP PMID:17515907
- CFL1 (cofilin 1): involved in, IEA
- NHERF1 (NHERF family PDZ scaffold protein 1): involved in, IEA
- SPINT2 (serine peptidase inhibitor, Kunitz type 2): acts upstream of or within, IDA PMID:19592578
- TACSTD2 (tumor associated calcium signal transducer 2): involved in, ISS; IEA
- WAS (WASP actin nucleation promoting factor): involved in, IMP PMID:22804504
- FBLN1 (fibulin 1): involved in, IDA PMID:11792823
- CCDC125 (coiled-coil domain containing 125): involved in, IDA PMID:19787194; IBA
- SPOCK3 (SPARC (osteonectin), cwcv and kazal like domains proteoglycan 3): involved in, TAS PMID:12810672
- AP1AR (adaptor related protein complex 1 associated regulatory protein): involved in, IEA
- FRMD5 (FERM domain containing 5): involved in, IMP PMID:25448675
- GATA3 (GATA binding protein 3): involved in, IMP PMID:20189993
- PIN1 (peptidylprolyl cis/trans isomerase, NIMA-interacting 1): involved in, IDA PMID:20179103

GO term: negative regulation of cell motility
Any process that stops, prevents, or reduces the frequency, rate or extent of cell motility.
Identifier: GO:2000146
Synonyms: negative regulation of cell locomotion; negative regulation of movement of a cell
Parent terms: is a negative regulation of locomotion; is a negative regulation of cellular process; is a regulation of cell motility
Regulates: negatively regulates cell motility
Child terms with annotated genes: negative regulation of cell migration (363); negative regulation of cilium-dependent cell motility (3)
